# thiamine metabolic process

Organism: Xenopus laevis
Source: Gene Ontology annotations
Aspect: biological process
Evidence codes: IEA electronic annotation

The chemical reactions and pathways involving thiamine (vitamin B1), a water soluble vitamin present in fresh vegetables and meats, especially liver.

Genes annotated directly (3):
- thtpa.L (thiamine triphosphatase L homeolog): acts upstream of or within, IEA
- thtpa.S (thiamine triphosphatase S homeolog): acts upstream of or within, IEA
- tpk1.L (thiamin pyrophosphokinase 1 L homeolog): acts upstream of or within, IEA

Identifier: GO:0006772
Synonyms: thiamin metabolic process; thiamin metabolism; thiamine metabolism; vitamin B1 metabolic process; vitamin B1 metabolism
Parent terms: is a primary alcohol metabolic process; is a thiamine-containing compound metabolic process
